Organism: Mus musculus
Source: Gene Ontology annotations
Aspect: molecular function
Evidence codes: IEA electronic annotation; ISO sequence orthology; ISS sequence or structural similarity

Genes annotated directly (1):
- Nudt14 (nudix hydrolase 14): enables, ISS; IEA; ISO

GO term: ADP-glucose pyrophosphatase activity
Catalysis of the reaction: ADP-glucose + H2O = AMP + glucose-1-phosphate.
Identifier: GO:0080042
Synonyms: ADP-glucose pyrophosphohydrolase activity
Parent terms: is a ADP-sugar pyrophosphatase activity
